Organism: Arabidopsis thaliana
Source: Gene Ontology annotations
Aspect: cellular component
Evidence codes: EXP inferred from experiment; IBA biological aspect of ancestor; IDA direct assay; IEA electronic annotation; ISS sequence or structural similarity

Genes annotated directly (6):
- ATG18G (autophagy 18 G-like protein): located in, IEA
- ATG18H (autophagy 18h-like protein): located in, IEA
- AT3G43230 (RING/FYVE/PHD-type zinc finger family protein): located in, IDA PMID:36260289
- G18F (autophagy 18 F-like protein): located in, IEA
- APG9 (autophagy 9 (APG9)): located in, EXP PMID:24249832; IEA
- ATG2: located in, ISS; IEA

Genes annotated directly: is active in, IBA (4):
ATG12A, APG5, AT4G30790, APG12B

Genes annotated directly: is active in, IBA | located in, IEA (5):
ATG18C, ATG18D, AtATG18a, ATG18B, G18E

GO term: phagophore assembly site membrane
A cellular membrane associated with the phagophore assembly site.
Identifier: GO:0034045
Synonyms: PAS membrane
Parent terms: is a membrane; part of phagophore assembly site
